Organism: Drosophila melanogaster
Source: Alliance of Genome Resources disease annotations
Evidence codes: IEA electronic annotation

Associated genes (2):
- Trpml (Transient receptor potential cation channel, mucolipin): implicated, CEA (Trpml<1>) PMID:26387958; CEA (Trpml<1>|Trpml<2>) PMID:26387958; CEA (Df(3L)Exel6135|Trpml<1>) PMID:26387958; 1 more | implicated via orthology, IEA based on MCOLN1 (Hsa), Mcoln1 (Mmu), cup-5 (Cel)
- CG42638 (uncharacterized protein): implicated via orthology, IEA based on MCOLN1 (Hsa), Mcoln1 (Mmu), cup-5 (Cel)

Disease: mucolipidosis type IV
A mucolipidosis that is characterized by delayed development and vision impairment that worsens over time.
Identifier: DOID:0080490
Synonyms: ML4; ML IV; Mucolipidosis IV; mucolipidosis type 4; type IV mucolipidoses
Parent terms: is a mucolipidosis
